Organism: Homo sapiens
Source: Harmonizome dataset GO Biological Process Annotations 2015
Set type: biological process

Genes (15):
ATM, ATR, BCL2L1, CRYAB, CYBA, DDIAS, EGR1, ELK1, GTF2H5, NOX4, TLK2, TMEM109, TSPYL5, WRN, YAP1

Gene set: cellular response to gamma radiation
Any process that results in a change in state or activity of a cell (in terms of movement, secretion, enzyme production, gene expression, etc.) as a result of a gamma radiation stimulus. Gamma radiation is a form of electromagnetic radiation (EMR) or light emission of a specific frequency produced from sub-atomic particle interaction, such as electron-positron annihilation and radioactive decay. Gamma rays are generally characterized as EMR having the highest frequency and energy, and also the shortest wavelength, within the electromagnetic radiation spectrum. (Gene Ontology, GO_0071480)
Link: http://amigo.geneontology.org/amigo/term/GO:0071480
